SEL1L3
Homo sapiens, miEAA, miRTarBase mature

microRNAs (22):
- hsa-let-7a-2-3p
- hsa-let-7a-5p
- hsa-let-7g-3p
- hsa-miR-1236-3p
- hsa-miR-130b-3p
- hsa-miR-188-5p
- hsa-miR-19b-3p
- hsa-miR-3183
- hsa-miR-335-5p
- hsa-miR-339-5p
- hsa-miR-4723-3p
- hsa-miR-4789-3p
- hsa-miR-486-5p
- hsa-miR-520f-5p
- hsa-miR-6769b-3p
- hsa-miR-6780a-3p
- hsa-miR-6866-3p
- hsa-miR-6881-3p
- hsa-miR-7111-3p
- hsa-miR-8485
- hsa-miR-877-3p
- hsa-miR-93-3p
